Organism: Mus musculus
Source: miEAA, GO Annotations indirect mature

microRNAs (245):
mmu-let-7a-5p mmu-let-7b-5p mmu-let-7c-5p mmu-let-7d-5p mmu-let-7e-5p mmu-let-7f-5p mmu-let-7g-5p mmu-let-7i-5p mmu-miR-105 mmu-miR-106a-5p mmu-miR-10a-5p mmu-miR-10b-5p mmu-miR-1187 mmu-miR-1192 mmu-miR-1195 mmu-miR-1198-5p mmu-miR-1199-5p mmu-miR-124-3p mmu-miR-125a-3p mmu-miR-125a-5p mmu-miR-125b-2-3p mmu-miR-125b-5p mmu-miR-126a-3p mmu-miR-126a-5p mmu-miR-129-1-3p
mmu-miR-129-2-3p mmu-miR-129-5p mmu-miR-1306-5p mmu-miR-133b-3p mmu-miR-134-5p mmu-miR-135a-5p mmu-miR-136-5p mmu-miR-139-3p mmu-miR-139-5p mmu-miR-141-3p mmu-miR-144-3p mmu-miR-145a-5p mmu-miR-148a-3p mmu-miR-149-5p mmu-miR-150-5p mmu-miR-152-3p mmu-miR-15a-5p mmu-miR-15b-5p mmu-miR-16-5p mmu-miR-17-5p mmu-miR-181a-5p mmu-miR-184-3p mmu-miR-1843b-5p mmu-miR-185-5p mmu-miR-1894-5p
mmu-miR-1897-5p mmu-miR-18a-5p mmu-miR-1907 mmu-miR-190a-5p mmu-miR-1927 mmu-miR-1930-5p mmu-miR-1943-5p mmu-miR-1946a mmu-miR-1952 mmu-miR-1953 mmu-miR-1958 mmu-miR-195a-5p mmu-miR-1961 mmu-miR-1964-5p mmu-miR-1970 mmu-miR-1971 mmu-miR-1981-5p mmu-miR-19a-3p mmu-miR-19b-3p mmu-miR-1b-5p mmu-miR-200b-3p mmu-miR-200c-3p mmu-miR-204-5p mmu-miR-205-5p mmu-miR-208a-5p
mmu-miR-20a-5p mmu-miR-211-5p mmu-miR-212-5p mmu-miR-214-3p mmu-miR-216a-5p mmu-miR-217-5p mmu-miR-21a-5p mmu-miR-223-3p mmu-miR-23a-5p mmu-miR-24-3p mmu-miR-26a-5p mmu-miR-26b-5p mmu-miR-28a-5p mmu-miR-290a-5p mmu-miR-291a-3p mmu-miR-292a-5p mmu-miR-294-3p mmu-miR-295-3p mmu-miR-297a-5p mmu-miR-297b-3p mmu-miR-297b-5p mmu-miR-297c-5p mmu-miR-298-5p mmu-miR-301a-3p mmu-miR-301b-3p
mmu-miR-302a-3p mmu-miR-302b-3p mmu-miR-302d-3p mmu-miR-3057-5p mmu-miR-3062-5p mmu-miR-3064-3p mmu-miR-3064-5p mmu-miR-3065-5p mmu-miR-3067-5p mmu-miR-3074-5p mmu-miR-3075-5p mmu-miR-3076-5p mmu-miR-3079-5p mmu-miR-3082-5p mmu-miR-3085-3p mmu-miR-3087-3p mmu-miR-3089-5p mmu-miR-3093-5p mmu-miR-3095-5p mmu-miR-30e-5p mmu-miR-3102-3p mmu-miR-3108-5p mmu-miR-3109-3p mmu-miR-3110-5p mmu-miR-322-5p
mmu-miR-324-3p mmu-miR-327 mmu-miR-329-3p mmu-miR-335-3p mmu-miR-339-3p mmu-miR-339-5p mmu-miR-340-5p mmu-miR-343 mmu-miR-344-3p mmu-miR-344c-3p mmu-miR-344d-3p mmu-miR-344e-3p mmu-miR-344f-5p mmu-miR-3470a mmu-miR-3470b mmu-miR-3471 mmu-miR-3473a mmu-miR-3473b mmu-miR-3473c mmu-miR-34b-5p mmu-miR-351-5p mmu-miR-362-3p mmu-miR-362-5p mmu-miR-365-3p mmu-miR-369-3p
mmu-miR-374b-5p mmu-miR-375-3p mmu-miR-377-3p mmu-miR-410-3p mmu-miR-425-5p mmu-miR-431-5p mmu-miR-448-5p mmu-miR-451a mmu-miR-452-5p mmu-miR-455-3p mmu-miR-466a-3p mmu-miR-466a-5p mmu-miR-466b-3p mmu-miR-466c-3p mmu-miR-466d-3p mmu-miR-466d-5p mmu-miR-466e-3p mmu-miR-466e-5p mmu-miR-466f-3p mmu-miR-466f-5p mmu-miR-466h-5p mmu-miR-466i-3p mmu-miR-466i-5p mmu-miR-466j mmu-miR-466k
mmu-miR-466l-5p mmu-miR-466m-3p mmu-miR-466m-5p mmu-miR-466n-5p mmu-miR-466o-3p mmu-miR-466p-3p mmu-miR-466p-5p mmu-miR-466q mmu-miR-467f mmu-miR-467g mmu-miR-471-3p mmu-miR-486a-5p mmu-miR-488-3p mmu-miR-490-5p mmu-miR-494-3p mmu-miR-495-3p mmu-miR-497a-5p mmu-miR-499-5p mmu-miR-503-5p mmu-miR-509-5p mmu-miR-5101 mmu-miR-511-3p mmu-miR-5110 mmu-miR-5114 mmu-miR-5125
mmu-miR-5127 mmu-miR-5135 mmu-miR-532-3p mmu-miR-539-5p mmu-miR-541-5p mmu-miR-546 mmu-miR-568 mmu-miR-599 mmu-miR-665-3p mmu-miR-668-3p mmu-miR-669b-5p mmu-miR-669c-3p mmu-miR-669d-5p mmu-miR-669e-5p mmu-miR-669m-3p mmu-miR-669m-5p mmu-miR-672-3p mmu-miR-677-5p mmu-miR-687 mmu-miR-692 mmu-miR-694 mmu-miR-696 mmu-miR-697 mmu-miR-706 mmu-miR-708-5p
mmu-miR-709 mmu-miR-710 mmu-miR-713 mmu-miR-714 mmu-miR-743a-3p mmu-miR-743b-3p mmu-miR-743b-5p mmu-miR-758-3p mmu-miR-759 mmu-miR-7a-5p mmu-miR-7b-5p mmu-miR-804 mmu-miR-874-3p mmu-miR-875-5p mmu-miR-876-5p mmu-miR-878-5p mmu-miR-882 mmu-miR-883a-5p mmu-miR-9-5p mmu-miR-98-5p

microRNA set: locomotory behavior (GO:0007626)
